Gene set: long-chain fatty-acyl-coa metabolic process
Species: Homo sapiens
Database: Harmonizome dataset GO Biological Process Annotations
Description: The chemical reactions and pathways involving long-chain fatty-acyl-CoAs, any derivative of coenzyme A in which the sulfhydryl group is in a thioester linkage with a long-chain fatty-acyl group. Long-chain fatty-acyl-CoAs have chain lengths of C13 or more. (Gene Ontology, GO_0035336)
Link: http://amigo.geneontology.org/amigo/term/GO:0035336
Set type: biological process
Association: gene-biological process associations from curated gene annotations
Measurement: association by literature curation

Genes (23):
- ACACA (acetyl-CoA carboxylase alpha)
- ACLY (ATP citrate lyase)
- ACOT7 (acyl-CoA thioesterase 7)
- ACSL1 (acyl-CoA synthetase long chain family member 1)
- ACSL4 (acyl-CoA synthetase long chain family member 4)
- ACSL5 (acyl-CoA synthetase long chain family member 5)
- ACSL6 (acyl-CoA synthetase long chain family member 6)
- DGAT1 (diacylglycerol O-acyltransferase 1)
- DGAT2 (diacylglycerol O-acyltransferase 2)
- ELOVL1 (ELOVL fatty acid elongase 1)
- ELOVL2 (ELOVL fatty acid elongase 2)
- ELOVL3 (ELOVL fatty acid elongase 3)
- ELOVL4 (ELOVL fatty acid elongase 4)
- ELOVL5 (ELOVL fatty acid elongase 5)
- ELOVL6 (ELOVL fatty acid elongase 6)
- ELOVL7 (ELOVL fatty acid elongase 7)
- FAR1 (fatty acyl-CoA reductase 1)
- FAR2 (fatty acyl-CoA reductase 2)
- FASN (fatty acid synthase)
- HSD17B12 (hydroxysteroid 17-beta dehydrogenase 12)
- SLC25A1 (solute carrier family 25 member 1)
- TECR (trans-2,3-enoyl-CoA reductase)
- THEM5 (thioesterase superfamily member 5)
